Organism: Canis lupus familiaris
Source: Gene Ontology annotations
Aspect: cellular component
Evidence codes: IBA biological aspect of ancestor; IEA electronic annotation

Genes annotated directly (2):
- ATF3 (activating transcription factor 3): part of, IEA
- DDIT3 (DNA damage inducible transcript 3): part of, IBA; IEA

GO term: CHOP-ATF3 complex
A heterodimeric protein complex that is composed of CHOP (C/EBP homology protein, GADD153) and ATF3 (activating transcription factor 3) subunits.
Identifier: GO:1990622
Synonyms: ATF3-CHOP complex; CHOP-ATF3 heterodimer; CHOP-ATF3 heterodimeric complex; GADD153-ATF3 complex
Parent terms: is a transcription regulator complex; is a nuclear protein-containing complex
